Organism: Rattus norvegicus
Source: Rat Genome Database disease ontology annotations
Evidence codes: IEP expression pattern; ISO sequence orthology

Genes annotated directly (6):
- Pde4a (phosphodiesterase 4A): IEP PMID:17397885
- Sting1 (stimulator of interferon response cGAMP interactor 1): ISO PMID:29203515; ISO PMID:30894428
- Cd163 (CD163 molecule): treatment, ISO PMID:32069255
- Ifng (interferon gamma): treatment, ISO PMID:27916101
- Prdx5 (peroxiredoxin 5): ISO PMID:31196623
- Npc1 (NPC intracellular cholesterol transporter 1): ISO from CTD PMID:12183525

Disease: brucellosis
A primary bacterial infectious disease that is caused by the bacteria of the genus Brucella, when humans come in contact with contaminated animals or animal products or ingestion of infected food products. The disease has symptom fever, has symptom sweat, has symptom headache, has symptom back pain, has symptom physical weakness, has symptom joint pain and has symptom fatigue.
Identifier: DOID:11077
Synonyms: brucelloses; Cyprus fever; Cyprus fevers; Malta fever; Maltese fever; pulmonary brucelloses
Parent terms: is a primary bacterial infectious disease; is a Gram-Negative Bacterial Infections
